histone H3R17 methyltransferase activity
Xenopus tropicalis, Gene Ontology annotations

Catalysis of the reaction: S-adenosyl-L-methionine + (histone H3)-arginine (position 17) = S-adenosyl-L-homocysteine + (histone H3)-N-methyl-arginine (position 17). This reaction is the addition of a methyl group to the arginine residue at position 17 of histone H3.

Identifier: GO:0035642
Synonyms: histone methylase activity (H3-R17 specific); histone methyltransferase activity (H3-R17 specific); histone-arginine N-methyltransferase activity (H3-R17 specific); histone-H3R17 methyltransferase activity
Parent terms: is a protein-arginine N-methyltransferase activity; is a histone H3 methyltransferase activity
Aspect: molecular function
Evidence codes: IBA biological aspect of ancestor

Genes annotated directly (1):
- mettl23 (methyltransferase 23, arginine): enables, IBA
